ZNF689 (zinc finger protein 689)
Homo sapiens, ChEA3 tissue library, ovary

Content: genes co-expressed with the factor in samples of this tissue

Co-expressed genes (300):
UQCC4, RNF40, MRPL38, SAPCD2, THAP4, ZNF768, WASHC1, PKMYT1, TRAF2, MAZ, ZNF668, PTBP1, C17orf67, NLE1, SIGMAR1, MYPOP, KCMF1, HNRNPM, NFKBIL1, CD2BP2, NUP62, RNF26, DUS3L, CENPO, GTF2F1,
PLK1, FAM168B, ZNF598, MED22, HUS1B, RAB3IL1, TRAF7, KCTD17, GRWD1, ZNF48, GMEB2, CDPF1, HIRA, CCT7, ZNF358, TSR3, FUS, ILF3, TMEM203, SPATC1L, REPIN1, ROBO3, UHRF1, NPRL3, CHTF18,
FBXL19, NELFB, PCDHGB3, UCK2, PAGR1, TRMU, NPM1P23, GEMIN4, SMARCA4, RABL6, XPO6, GINS2, SGTA, NCLN, WIZ, RNF187, AKT1S1, TEX261, EDC4, ZNF213, HAUS7, MCM2, PHB1, C1orf159, TUFM,
VARS1, HSPBP1, IFRD2, YBEY, RNPS1, PA2G4, RP11-598D12.4, SLC39A3, THAP11, XBP1P1, CDC45, LIG1, ABCC1, ZBTB2, MRPS2, REEP4, TRMT61A, POLD1, ABL1, CBX2, TMEM161A, SLC4A2, WDR18, LRRC59, SNAPC2,
WDR5, KCTD5, PHF19, VPS9D1, MLLT1, ETF1, DUSP9, BAHD1, EARS2, TSSC4, TMEM185B, KHSRP, TRIM28, PRPS1, SRF, CEP131, TRAP1, PFN1, TCF3, CHERP, MRPL23, ZNF815P, CDC42EP1, CAMK2N2, SLC39A7,
LMNB2, TEDC2, YTHDF1, RBBP4P4, TBKBP1, SAE1, RP11-174O3.1, GPSM1, RNF126, CCDC137, PAQR4, RAB40C, TARBP2, PRMT1, ZCCHC3, PRMT5, UBALD1, PIGQ, MAP2K2, GFER, POLD2, ESPNL, ZSCAN1, IDH3B, SMPD2,
NAA80, SENP3, CLIC1P1, PHRF1, POLR3H, ABCF2P1, PCBP2P1, NUDT18, DAZAP1, DGKZ, SSRP1, JMJD8, XPO5, B4GALT2, TXNL4A, ADRM1, ENTR1, ZNF324, PUSL1, HNRNPAB, MRPS27, ZDHHC7, PDXP, MCM10, POMGNT2,
MED24, DEXI, RIC8A, DDX54, ZNF263, KIF17, SNX18P13, CH507-154B10.3, SFPQ, KIF22, UBIAD1, DVL2, ESS2, GAPDHP54, MYBL2, MLST8, UBTF, SLX9, CEND1, BAG6, IRF2BP1, SHPK, ZNF787, ADISSP, CENPH,
NFATC2IP, KEAP1, KLHL17, DDX56, FARSA, SLC25A39, FASN, ZNF784, EMC8, RBM14, NME4, UPF1, CH17-333M13.1, BRPF1, CHMP1A, SNF8, BCKDK, ZNF408, GPR137, GIT1, TMEM109, YDJC, USP22, RPSAP18, URB2,
MCM5, ZNF319, ABC13-48559800H2.1, TUBG1, MYOT, KPNB1, SNRNP200, NT5C3B, TUBB, BRAT1, DBIL5P, TUBBP5, TPRX2, ALYREF, STIP1, HCFC1, AL034550.1, PPP1R26, FANCA, ARHGEF18, RRP1B, MEN1, CTC-428G20.1, NMT1, SRSF2,
SMPD4, C9orf40, MTA1, MYG1, C19orf81, EEF2, ATAD3A, KATNB1, DUS1L, XRCC6, PPM1G, UBE2I, PPIAP29, TAB1, TUBGCP2, CCNQ, UBE2S, AATF, ACTRT3, FBXL12, UNG, ZC3H18, TELO2, CDK2, EIF3B,
MIF4GD, POLDIP2, TCOF1, TMEM201, PRR14, HMBS, SMIM10L2A, SRM, IRAK1, METTL26, VPS4A, LONP1, ATP6V1E2, MTA2, FOXM1, RP11-599B13.6, XXYLT1, DNAAF5, YJU2, INPP5E, NTN3, FBXW9, RUVBL2, DOHH, OR7E7P
